Organism: Mus musculus
Source: Enrichr library miRTarBase 2017
Set type: experimentally supported targets of a microRNA
Resource: http://mirtarbase.mbc.nctu.edu.tw/

Genes (12):
Acbd5, Arrdc3, Fgfr1op2, Homez, Inpp5e, Kdm2a, Map3k12, Meox2, Nfia, Snx27, Timp2, Tmem25

Gene set: mmu-miR-721
